negative regulation of peptidyl-lysine acetylation
Mus musculus, Gene Ontology annotations

Any process that stops, prevents or reduces the frequency, rate or extent of peptidyl-lysine acetylation.

Identifier: GO:2000757
Parent terms: is a negative regulation of protein acetylation; is a regulation of peptidyl-lysine acetylation
Regulates: negatively regulates peptidyl-lysine acetylation
Aspect: biological process
Evidence codes: IDA direct assay; IMP mutant phenotype; ISO sequence orthology; ISS sequence or structural similarity

Genes annotated directly (5):
- Hint2 (histidine triad nucleotide binding protein 2): acts upstream of or within, IMP PMID:26767982
- Sirt1 (sirtuin 1): involved in, ISS; ISO
- Hdac2 (histone deacetylase 2): involved in, ISO
- Sirt3 (sirtuin 3): acts upstream of or within, IDA PMID:17923681; IMP PMID:17923681
- Klf15 (Kruppel-like transcription factor 15): involved in, IMP PMID:20375365; ISO
